Organism: Homo sapiens
Source: Harmonizome dataset HuGE Navigator Gene-Phenotype Associations
Set type: phenotype
Association: gene-phenotype associations by automated GWAS curation
Measurement: genetic association by text-mining

Genes (315):
A2M ABCA7 ABCB1 ABCG2 ACE ACOX1 ACT ADD1 ADRA2C ADRB2 ADRB3 AGT AGTR1 AKT1 ALAD ALDH2 ALDH5A1 ANK3 APBA1 APBB2 APOA1 APOA4 APOB APOC3 APOE
APP AR ASTN2 BACE1 BCHE BCL2 BCL2L1 BCO1 BDNF BIN1 BMP6 BRAF C3 C5 C9orf72 CADPS2 CALHM1 CAMTA1 CASP7 CBS CCDC134 CCL2 CCL3L1 CCR2 CCR5
CD2AP CD33 CETP CFH CHAT CHMP2B CHRM1 CHRM2 CHRNA4 CHRNA7 CHST8 CLU CNR1 CNTN5 COMT CPLX2 CPOX CR1 CREB1 CRP CSMD1 CSMD2 CST3 CTSD CX3CR1
CXCL12 CYP19A1 CYP2C19 CYP2D6 CYP46A1 DAOA DBH DISC1 DLST DMD DNMT3B DPP4 DRD1 DRD2 DRD3 DRD4 DRD5 DTNBP1 EHF EPC2 EPHA1 EPHA4 ERBB4 ESR1 ESR2
F7 FADS2 FARS2 FAS FBF1 FBXW8 FGA FGB FGF2 FHL5 FKBP5 FMR1 FOXQ1 FRDA2 FTO FUS FUT2 GBA1 GC GHRL GNB3 GPC6 GPR137B GRAMD2B GRIN2B
GRM3 GRN GSK3B GSTM1 GSTP1 GSTT1 HDAC1 HFE HLA-A HLA-B HLA-DQB1 HLA-DRB1 HMGCR HPS4 HRAS HRK HSD11B1 HTR1A HTR2A HTR3A HTR3B HTR3C HTR3D HTR3E HTR6
HTR7 HTT ICAM1 IDE IFNG IL10 IL17A IL18 IL1A IL1B IL1RN IL4 IL6 ITGA2 ITGB3 KLC1 KRAS LDLR LGALS3 LIPC LMNA LPL LRAT LRP1 LRP2
LRRK2 LRRTM3 LTA LYRM4 MAGI2 MAOA MAP2K1 MAPK8IP2 MAPT MAT1A MBL2 MECP2 MET MICB MIR137 MIR146A MMP3 MOK MPO MRPL38 MS4A6A MSRB3 MT-TE MT-TG MT-TL2
MT-TQ MT-TR MT-TS2 MT-TT MTHFR MTR MTRR MX1 MYH13 NAT1 NEUROG1 NFATC4 NOS1 NOS2 NOS3 NOTCH3 NPPA NQO1 NQO2 NR3C1 NR3C2 NR4A2 NRG1 NRG3 NT5DC1
NXPH1 P2RX7 PAK3 PCDH11X PDE4D PDE7A PDYN PER3 PHF2 PICALM PIN1 PKNOX2 PMP22 PNP PON1 PON2 PPARG PRKAG2 PRKN PRNP PSEN1 PSEN2 PTPN11 PTPRO RAF1
RELN RGS4 S100B SCNN1A SELE SELP SERPINA3 SERPINE1 SHMT1 SIGMAR1 SLC12A2 SLC18A2 SLC19A1 SLC1A2 SLC1A3 SLC26A9 SLC6A2 SLC6A3 SLC6A4 SNAP25 SNCA SOAT1 SOD1 SOD2 SORL1
SOS1 SPON1 SREBF2 STAC STH STS SULT4A1 SUMO1P1 SYNGAP1 TCF4 TENT5A TF TMEM106B TMPRSS6 TNF TOMM40 TP53 TP63 TPH1 TPH2 TREM2 TRIM47 TRIM65 TSC1 TSC2
TSNAX TXNDC5 UBQLN1 UFD1 VDR VEGFA VLDLR WBP2 WIF1 WRN WWC1 YWHAE ZDHHC8 ZNF608 ZNF804A

Gene list: Cognition Disorders
